Organism: Dictyostelium discoideum
Source: Gene Ontology annotations
Aspect: cellular component
Evidence codes: IBA biological aspect of ancestor; IEA electronic annotation

Genes annotated directly (4):
- DDB_G0273343 (hypothetical protein): part of, IBA
- DDB_G0273777 (hypothetical protein): part of, IBA
- DDB_G0282855 (hypothetical protein): part of, IEA; IBA
- DDB_G0285335 (hypothetical protein): part of, IBA

GO term: tRNA-intron endonuclease complex
A protein complex that catalyzes the endonucleolytic cleavage of pre-tRNA, producing 5'-hydroxyl and 2',3'-cyclic phosphate termini, and specifically removing the intron.
Identifier: GO:0000214
Synonyms: SEN complex; tRNA splicing endonuclease complex
Parent terms: is a nuclear protein-containing complex; is a endoribonuclease complex
